Organism: Homo sapiens
Source: miEAA, GO Annotations indirect mature

microRNAs (12):
- hsa-miR-128-3p
- hsa-miR-216a-3p
- hsa-miR-24-3p
- hsa-miR-31-3p
- hsa-miR-3154
- hsa-miR-3681-3p
- hsa-miR-383-3p
- hsa-miR-4284
- hsa-miR-4493
- hsa-miR-4753-5p
- hsa-miR-5693
- hsa-miR-7977

microRNA set: RNA lariat debranching enzyme activity (GO:0008419)
